Dolichyl D-mannosyl phosphate dependent mannosyltransferases
Homo sapiens, HGNC gene groups

This functional set of mannosyltransferases all use dolichyl D-mannosyl phosphate (dol-P-Man) as a sugar donor.

Identifier: HGNC group 430
Parent terms: subgroup of Glycosyltransferases

Members (9):
PIGM, POMT2, PIGZ, ALG3, ALG12, ALG9, PIGB, PIGV, POMT1
